Organism: Caenorhabditis elegans
Source: WormEnrichr library GO Biological Process GeneRIF
Set type: genes linked to the term through PubMed papers that mention both

Genes (31):
- cgt-1 (Ceramide glucosyltransferase 1)
- cgt-2 (Ceramide glucosyltransferase 2)
- cgt-3 (Ceramide glucosyltransferase 3)
- daf-12 (Nuclear hormone receptor HR3;Nuclear hormone receptor family member daf-12)
- daf-16 (Forkhead box protein O)
- daf-2 (Insulin-like receptor subunit beta;Protein kinase domain-containing protein;receptor protein-tyrosine kinase)
- dhs-16 (3beta-hydroxysteroid dehydrogenase dhs-16)
- dsh-1 (DiSHevelled related)
- ets-4 (Transcription factor ets-4)
- fox-1 (Sex determination protein fox-1)
- gck-1 (Germinal center kinase 1;non-specific serine/threonine protein kinase)
- hlh-2 (Helix-loop-helix protein hlh-2)
- hlh-6 (Helix-loop-helix protein 6)
- lag-1 (Suppressor of hairless protein homolog)
- let-60 (Ras protein let-60)
- let-7 (ncRNA)
- lin-35 (Retinoblastoma-like protein homolog lin-35)
- mir-58.1 (pre-microRNA mir-58.1)
- mpk-1 (Mitogen-activated protein kinase mpk-1)
- nhr-67 (Nuclear hormone receptor family member nhr-67)
- pha-4 (Defective pharyngeal development protein 4)
- pmk-1 (Mitogen-activated protein kinase pmk-1)
- pmk-2 (Mitogen-activated protein kinase pmk-2;mitogen-activated protein kinase)
- prkl-1 (LIM zinc-binding domain-containing protein)
- rack-1 (Small ribosomal subunit protein RACK1)
- rrf-1 (RNA-directed RNA polymerase)
- sup-12 (RRM domain-containing protein)
- sup-7 (tRNA-Trp)
- ubc-18 (Ubiquitin-conjugating enzyme E2 ubc-18)
- vang-1 (Vang-like protein)
- wts-1 (Serine/threonine-protein kinase WARTS homolog)

Gene list: regulation of organ growth (GO:0046620)
